# 9,10-PHENANTHRENEQUINONE

Organism: Homo sapiens
Source: DGIdb

Targets (26):
- BLM (BLM RecQ like helicase): DTC
- APAF1 (apoptotic peptidase activating factor 1): DTC
- PPARG (peroxisome proliferator activated receptor gamma): DTC
- RECQL (RecQ like helicase): DTC
- TERT (telomerase reverse transcriptase): DTC
- GNAS (GNAS complex locus): DTC
- ATXN2 (ataxin 2): DTC
- NPSR1 (neuropeptide S receptor 1): DTC
- S1PR4 (sphingosine-1-phosphate receptor 4): DTC
- POLH (DNA polymerase eta): DTC
- GALK1 (galactokinase 1): DTC
- VDR (vitamin D receptor): DTC
- USP1 (ubiquitin specific peptidase 1): DTC
- IDH1 (isocitrate dehydrogenase (NADP(+)) 1): DTC
- NFE2L2 (NFE2 like bZIP transcription factor 2): DTC
- MAPT (microtubule associated protein tau): DTC
- NCOR2 (nuclear receptor corepressor 2): DTC
- GAPDH (glyceraldehyde-3-phosphate dehydrogenase): DTC
- SMAD3 (SMAD family member 3): DTC
- POLI (DNA polymerase iota): DTC
- RAPGEF3 (Rap guanine nucleotide exchange factor 3): DTC
- S1PR1 (sphingosine-1-phosphate receptor 1): DTC
- ATG4B (autophagy related 4B cysteine peptidase): DTC
- ATAD5 (ATPase family AAA domain containing 5): DTC
- TDP2 (tyrosyl-DNA phosphodiesterase 2): DTC
- PLCG1 (phospholipase C gamma 1): DTC
